Compounds and their targets, Probes & Drugs
Organism: Homo sapiens

Acetyl-CoA Carboxylase-IN-1: FGFR1 (biochemical pActivity 4.89); SRC (biochemical pActivity 5.8); ACCC (cellular pActivity 6.75)
PD135521: FGFR1 (biochemical pActivity 5.17); SRC (covalent; biochemical pActivity 6.0)
PD218810: FGFR1 (biochemical pActivity 5.2)
PD218847: FGFR1 (biochemical pActivity 5.37)
PD243215: FGFR1 (biochemical pActivity 5.37)
PD137241: FGFR1 (biochemical pActivity 5.48); FGFR4 (covalent; biochemical pActivity 5.92)
PD218194: FGFR1 (biochemical pActivity 5.5)
PD137243: FGFR1 (biochemical pActivity 5.54); FGFR4 (covalent; biochemical pActivity 8.4)
PD218805: FGFR1 (biochemical pActivity 5.8)
Fisogatinib: FGFR1 (biochemical pActivity 6.2); FGFR4 (biochemical pActivity 8.22)
CHPMPC: FGFR1 (biochemical pActivity 6.33; cellular pActivity 6.07); UL80 (biochemical pActivity 6.33)
olafertinib: FGFR1 (biochemical pActivity 6.52); KDR (biochemical pActivity 6.52); FGFR2 (biochemical pActivity 6.52)
PD081496: FGFR1 (biochemical pActivity 7.21)
PD137248: FGFR1 (biochemical pActivity 7.22); FGFR4 (covalent; biochemical pActivity 8.1)
PP58: FGFR1 (biochemical pActivity 7.26); PDGFRB (biochemical pActivity 7.13); SRC (biochemical pActivity 7.89)
PD084370: FGFR1 (biochemical pActivity 7.54)
BAY-834: FGFR1 (biochemical pActivity 8.02); FGFR3 (biochemical pActivity 7.47)
PD134574: FGFR1 (biochemical pActivity 8.12); KDR (biochemical pActivity 6.97)
PD134575: FGFR1 (biochemical pActivity 8.17)
PD134580: FGFR1 (biochemical pActivity 8.25)
PD217662: FGFR1 (cellular pActivity 5.0)
PD217667: FGFR1 (cellular pActivity 5.16)
PD127738: FGFR1 (cellular pActivity 5.42)
PD226435: FGFR1 (cellular pActivity 6.2)
FGFR1 inhibitor-10: FGFR1 (cellular pActivity 7.55)
Dovitinib (TKI-258): FGFR1 (cellular pActivity 8.1)
PD235411: FGFR1 (covalent)
PD235413: FGFR1 (covalent)
PD235415: FGFR1 (covalent)
PD235416: FGFR1 (covalent)
PD235417: FGFR1 (covalent)
PD235418: FGFR1 (covalent)
PD235419: FGFR1 (covalent)
PD235420: FGFR1 (covalent)
PD235421: FGFR1 (covalent)
PD235422: FGFR1 (covalent)
PD235423: FGFR1 (covalent)
PD168821: FGFR1 (covalent); FGFR4 (covalent)
PD168826: FGFR1 (covalent; biochemical pActivity 6.41); FGFR4 (covalent; biochemical pActivity 6.11)
PD168823: FGFR1 (covalent; biochemical pActivity 6.79); FGFR4 (covalent; biochemical pActivity 6.31)
